GO term: nicotinate-nucleotide diphosphorylase (carboxylating) activity
Species: Xenopus tropicalis
Database: Gene Ontology annotations
Description: Catalysis of the reaction: CO2 + diphosphate + nicotinate D-ribonucleotide = 5-phospho-alpha-D-ribose 1-diphosphate + 2 H+ + quinolinate.
Identifier: GO:0004514
Synonyms: nicotinate-nucleotide pyrophosphorylase (carboxylating) activity
Parent terms: is a pentosyltransferase activity
Aspect: molecular function
Evidence codes: IBA biological aspect of ancestor; IEA electronic annotation

Genes annotated directly (1):
- qprt (quinolinate phosphoribosyltransferase): enables, IEA; IBA
